Gene list: TG(24:0/18:4(6Z,9Z,12Z,15Z)/20:4(5Z,8Z,11Z,14Z))
Species: Homo sapiens
Database: Harmonizome dataset HMDB Metabolites of Enzymes
Link: http://www.hmdb.ca/metabolites/HMDB47594
Set type: metabolite
Association: protein-metabolite associations by manual literature curation
Measurement: association by literature curation

Genes (34):
MOGAT3 APOA1 SLC27A1 CD36 LPL LIPF CPT2 APOC3 APOA4 P4HB PLB1 PNPLA3 LIPE MGLL PNLIPRP2 MTTP CES1 PNLIP APOB CEL APOE MOGAT2 PNPLA4 PNLIPRP1 CPT1A
LIPG MOGAT1 APOA5 DGAT1 CPT1B CETP LIPC LIPA DGAT2
